Organism: Escherichia coli K-12
Source: Gene Ontology annotations
Aspect: molecular function
Evidence codes: IEA electronic annotation; NAS non-traceable author statement

Genes annotated directly (1):
- aceE: enables, IEA

Complexes and other annotated entities (1):
- Pyruvate dehydrogenase complex: enables, NAS PMID:3903169

GO term: pyruvate dehydrogenase (acetyl-transferring) activity
Catalysis of the reaction: N(6)-[(R)-lipoyl]-L-lysyl-[protein] + pyruvate + H+ = N(6)-[(R)-S(8)-acetyldihydrolipoyl]-L-lysyl-[protein] + CO2.
Identifier: GO:0004739
Synonyms: pyruvate dehydrogenase (lipoamide) activity
Parent terms: is a oxidoreductase activity, acting on the aldehyde or oxo group of donors, disulfide as acceptor
